Organism: Homo sapiens
Source: Harmonizome dataset Rummagene Transcription Factor Associations 2026
Set type: transcription factor
Association: gene-transcription factor associations from automated text-mining of biomedical literature
Measurement: association by text-mining

Genes (16):
USP21 USP22 UCHL1 USP9X CYLD USP13 USP15 OTUD3 USP47 COPS6 UCHL3 ATXN3 USP33 USP7 OTUB1 USP18

Set: PMC11292542-main.nxml-Table_2-DUB_ZUP1
Study: PMC11292542
